# congenital hemolytic anemia

Organism: Homo sapiens
Source: Harmonizome dataset DISEASES Curated Gene-Disease Association Evidence Scores
Set type: disease
Association: gene-disease associations by integrating evidence from manual literature curation
Measurement: association by literature curation

Genes (28):
ACSL4, ADA, AK1, ALDOA, ANK1, BPGM, CD59, CDAN1, EPB41, EPB42, G6PD, GCLC, GPI, GSS, HBA1, HBA2, HBB, KCNE5, KLF1, LPIN2, PGK1, PIEZO1, PKLR, SEC23B, SLC4A1,
SPTA1, SPTB, TPI1
